chromosome 1p36 deletion syndrome
Danio rerio, Alliance of Genome Resources disease annotations

A chromosomal deletion syndrome that has material basis in by deletion of the chromosome 1p36 region and is characterized by severe intellectual disability, a small head, deep-set eyes with straight eyebrows, midface hypoplasia, a broad, flat nose, a pointed chin and low-set ears.

Identifier: DOID:0060410
Synonyms: 1p36.33 deletion; 1p36 deletion syndrome; chromosome 1, 1p36 deletion syndrome; chromosome 1p36 deletion syndrome, distal; deletion 1p36; monosomy 1p36
Parent terms: is a chromosomal deletion syndrome
Evidence codes: IEA electronic annotation

Associated genes (3):
- casz1 (castor zinc finger 1): implicated via orthology, IEA based on Casz1 (Mmu)
- kcnab2a (potassium voltage-gated channel subfamily A regulatory beta subunit 2a): implicated via orthology, IEA based on Kcnab2 (Mmu)
- kcnab2b (potassium voltage-gated channel subfamily A regulatory beta subunit 2b): implicated via orthology, IEA based on Kcnab2 (Mmu)
